Organism: Homo sapiens
Source: ChEA3 tissue library, colon
Content: genes co-expressed with the factor in samples of this tissue

Co-expressed genes (300):
HM13, LCAT, PROZ, ITIH4, LBP, GCGR, SAA4, AMBP, ITIH3, CYP2E1, ITIH1, C8B, AFM, APOC4, C9, F9, ORM1, HP, HPX, CYP2C8, SLC25A47, IGFBP1, APOA5, SLC22A7, CPB2,
RP4-608O15.3, HJV, ORM2, APCS, FGA, SERPINA11, FGL1, ANGPTL8, C8A, HGFAC, PRODH2, CRP, SPP1, HPD, PROC, GRINA, SERPINC1, HRG, HAO1, CFHR2, MBL2, SERPINA7, RTP3, C3P1, BAAT,
DPYS, ASGR2, APOC4-APOC2, FTCD, HABP2, CRPP1, TF, PON1, AGXT, KCNK9, PLG, TRIM55, CFHR4, C6, CHRD, CP, KIFC3, SERPINA3, GC, OR10J6P, FXYD2, HPR, SLC22A1, FCN2, APOC1,
RP5-966M1.6, GPAT4, DIO1, SHC2, SERPINF2, ARHGDIA, ERF, INS-IGF2, SLC17A9, SERPIND1, SRM, KNDC1, TFR2, MYO7A, FNDC4, CRYAA, ARG1, ASGR1, F13B, ADH1A, F2, FMO3, NAT8, CYP2A6, ANGPTL3,
GSK3A, CFHR1, APOA2, MAT1A, PABPC1L, SEC61B, LYNX1, GPAA1, F12, MAPK15, RAB13, RBP4, FETUB, CYP8B1, COL18A1, CYP26A1, ZDHHC8, TRIM67, THRSP, CTDNEP1, ZMIZ2, SH3GL1, HPN, KNG1, NECTIN2,
PSMD13, MOGS, OR2I1, PFKFB1, ARPC5L, MLLT1, VKORC1, RELA, C4B_2, ALB, CDC42EP1, FPGS, BAX, A1BG, DXO, KRT28, ACOT12, TESC, PRSS50, BHMT, NFKB2, RP11-435I10.3, CRTC2, SYMPK, PRKACA,
NHERF2, CYP4A11, SERPINA5, ERICH5, SDC4P, TSPAN4, SEC61A1, MFSD12, SLC52A2, C8G, PAF1, DPP7, KAT2A, ATXN2L, CD151, SCYL1, PYCR2, SF1, PAH, LMAN2, TBC1D10B, INHBC, RP11-788A1.1, TOMM6, SCAMP4,
CLDN9, LSM10, CFB, PNMA6A, NAA10, SSR2, TMEM109, SLC38A10, BAG6, SHC1, PHC2, PERM1, KLF16, UBE2M, CNOT3, CLPP, MYDGF, RANGAP1, CYP21A2, SLC25A28, GRB14, TPRA1, CAPNS1, PREB, FAM50A,
FGB, TMEM184B, PPP5C, HDAC7, HSF1, AC006011.4, ANXA5, RNH1, FUS, PLBD2, SH3GL1P3, MAPKAPK2, AGT, GLYAT, GNB2, CSNK1E, ASPDH, DERL1, ALDH4A1, MANF, NACC1, DVL3, TMEM205, METRN, PTP4A3,
PLGLB2, CITED4, FAAP100, F5, MTX1, C5, AC009963.3, PPP1R14B, HRAS, PXDC1, PTMS, NRBP2, PRELID1, COMT, BCKDK, STRN4, U2AF2, SLC35B1, MSTO2P, SMIM23, MBD3, TNFRSF12A, ABLIM3, ITGAD, GNA12,
ADAMTS10, PSMC3, MLF2, SART1, AKR1C4, PTOV1, MAPK11, SRRT, OGFR, ZFTRAF1, PRR14, FTSJ1, G6PC3, PTDSS2, ATP13A1, PPP6R1, RAB35, BCAM, ARHGAP40, HOMER3, PCBP1, BCAP31, ZC3H18, RFNG, PPIF,
AGAP3, PRKCSH, RING1, MAFK, NAT9, ZNF469, EPHX1, BOK, FURIN, LTBP3, WIZ, CFHR5, PTBP1, VEGFB, HAO2, ATN1, KLKB1, PLEKHM2, ARHGAP23, SAA2, SPATC1, RIPOR1, SIGMAR1, PSMC5, TMED1

Transcription factor: ATF5 (activating transcription factor 5)
